Organism: Caenorhabditis elegans
Source: Gene Ontology annotations
Aspect: biological process
Evidence codes: IGI genetic interaction; IMP mutant phenotype

Genes annotated directly (2):
- lin-35 (Retinoblastoma-like protein homolog lin-35): involved in, IGI with cyd-1 (occurs in intestinal cell; happens during nematode larval development) PMID:11684669; IGI with cdk-4 (occurs in intestinal cell; happens during nematode larval development) PMID:11684669
- lon-1 (Protein lon-1;SCP domain-containing protein): involved in, IMP (occurs in hypodermal cell) PMID:12019225

GO term: negative regulation of DNA endoreduplication
Any process that stops, prevents, or reduces the frequency, rate or extent of DNA endoreduplication.
Identifier: GO:0032876
Synonyms: down regulation of DNA endoreduplication; down-regulation of DNA endoreduplication; downregulation of DNA endoreduplication; negative regulation of DNA endoreplication; negative regulation of DNA re-duplication
Parent terms: is a negative regulation of cell cycle process; is a regulation of DNA endoreduplication; is a negative regulation of DNA-templated DNA replication
Regulates: negatively regulates DNA endoreduplication
